# anuria

Organism: Rattus norvegicus
Source: Alliance of Genome Resources disease annotations
Evidence codes: IEA electronic annotation

Absence of urine formation. It is usually associated with complete bilateral ureteral (URETER) obstruction, complete lower urinary tract obstruction, or unilateral ureteral obstruction when a solitary kidney is present.

Associated genes (1):
- Il1rn (interleukin 1 receptor antagonist): marker via orthology, IEA based on IL1RN (Hsa)

Identifier: DOID:2983
Synonyms: anurias; suppression of urinary secretion
Parent terms: is a kidney disease; is a Urination Disorders
